Organism: Homo sapiens
Source: Harmonizome dataset Pathway Commons Protein-Protein Interactions
Set type: interacting protein
Association: protein-protein associations from low-throughput or high-throughput protein-protein interaction data
Measurement: association by data aggregation

Genes (3):
ELAVL1, MEOX2, UBC

Gene set: VEZF1
vascular endothelial zinc finger 1. Transcriptional regulatory proteins containing tandemly repeated zinc finger domains are thought to be involved in both normal and abnormal cellular proliferation and differentiation. ZNF161 is a C2H2-type zinc finger protein (Koyano-Nakagawa et al., 1994 [PubMed 8035792]). See MIM 603971 for general information on zinc finger proteins.[supplied by OMIM, Sep 2008] (NCBI Entrez Gene Database, 7716)
Link: http://www.ncbi.nlm.nih.gov/gene/7716
